KAT7 (lysine acetyltransferase 7)
Homo sapiens, ChEA3 tissue library, cervix

Content: genes co-expressed with the factor in samples of this tissue

Co-expressed genes (300):
HNRNPA1P54 ZNF320 PLCE1 ZNF652 TCEANC2 GDPGP1 PGBD4 ARIH1 ZNF70 SULT1A1 PCDHB1 FAM161A TRIM72 ALG14 SEC14L6 RNASEH2B MYH7B SIAE ZDHHC15 LIPE GPATCH2 ZNF546 PCNX2 SSTR2 HINT3
RP11-111M22.2 FAM178B TTC39C MMACHC SLC23A3 SFI1 HELB ZNF75A DRC8 FCGR2A KCTD19 CACNA1A ZNF26 RNF125 SLC4A1 TMEM67 SLITRK1 PARP15 GFOD2 ZNF268 PCSK2 TMC5 SHISA9 HP ZNF506
CNR2 TVP23C ADCY9 CHST12 EFR3B ZNF492 AC006509.7 MIA2 CNDP1 MTHFD2P1 ATCAY ZNF101 ZNF578 KLHL33 KCNH6 PPM1N RAB2B C19orf48P AL354828.1 HES7 NKAP GBP1P1 CHRNB4 EMC3-AS1 EYS
RPL21P122 CTC1 RPSAP46 FUT2 SUZ12P1 LGI1 SCUBE1 PARD6B SYCP3 GRAMD4P3 RP11-345J4.3 C10orf67 MON1B ZNF419 LMOD3 ZBTB8B SFTPB IBA57 EMX2 HMGB1P39 RP11-503N18.5 GYG2P1 SRGAP2B CCNDBP1 CCNL1
TRIM41 NOS1AP MPP4 RP11-628J14.1 TNFRSF13C PCDHB16 PLA2G4D FAM110D METTL16 FAM76A ZNF397 LRRC37A ZBTB20 DNASE1 ZNF891 PPARA HNRNPA1P40 MIXL1 TMEM116 ZNF264 FGF18 FTH1P2 AC074141.3 CRX ZNF557
KCNMB1 RIPPLY3 RP11-93O17.2 SLC30A7 MIR1915HG C2orf68 ADD2 ZNF8 FMR1 CD180 RP11-697E23.1 OR2AL1P GON4L PLXDC1 RP1-34L19.1 ZBTB25 ATXN3 GPALPP1 KLLN RPS27P12 CTC-394G3.2 HMGN1P14 HOOK2 SLC14A1 ZNF519
LRRC19 ICA1L ZNF610 ABCD4 RP11-99E15.3 EIF1AY PDE11A ZNF284 ZSWIM1 RP5-994D16.11 AMER3 PPIAL4G C4orf36 RP11-472F19.1 LIPC MYOG DCLRE1C SLC19A3 GNRHR2 SLC48A1 CCDC125 BROX RP11-1152B5.1 RP11-348M3.6 INTS6
GCNT3 AL031601.4 CFAP157 ZNF333 AC018693.5 KRTAP10-2 EXOSC6 IGKV3OR22-2 NR1H5P OR10J5 TRAPPC2P2 SLC15A1 RP11-366M4.14 ZNF483 TCP11X2 BRDTP1 GRPEL2P1 NDUFB2P1 RP3-344J20.3 RPP40P1 VN1R71P RP11-91I11.1 RP11-14J7.1 MDGA2 OR4A19P
PDLIM1P3 SV2B SCRG1 RP11-275A14.1 SNX2P2 ZCCHC13 BAG4 OR13C4 LMO3 GNPTAB IL12RB1 ASB3 MTATP6P4 RP11-182E14.1 AC134915.1 INS RP11-357J22.1 KB-1980E6.2 OR2F2 DUTP8 DEFA9P USP32P1 RP11-370P15.1 XGY1 GPLD1
IYD MBD5 RHD RP11-490D19.11 DUSP28 AC079907.1 OR7E5P OR8X1P PPBPP1 RP1-276J11.3 RP11-453N3.7 RP11-757O6.7 RP11-962G15.2 RP11-98H4.1 RP4-562D20.2 SNX3P1Y YPEL5P3 ZNF114P1 RPL21P38 FGF8 GABPB2 IL1RAPL1 RHOXF2B DYNLL1P5 CDKL1
RAD51C TRMT9B RP11-552J9.9 DRAXIN TLCD2 REXO1L8P DPPA4 HNRNPA1L3 ELAPOR1 RP3-431P23.2 UBTFL11 RP11-140C18.2 ZBTB3 CICP27 KIF19 RP11-688D15.2 KRTAP9-1 AC004062.2 AC005255.6 BMP15 KRTAP9-9 OR2AJ1 OR2M1P OR4D10 OR52S1P
OR52Z1 OR5AS1 OR6Y1 REG1CP RP11-1081L13.5 RP11-432M8.20 RP11-736K12.1 RP11-74D3.2 RPL7AP72 WNK4 COX6B1P1 GPR35 GOT2P5 LRCH3 ZNF646P1 SIGLEC31P RP11-696N14.3 RP11-45J1.1 CCNYL3 IGLV10-67 ZNF66 TMEM41A MCF2L2 PSD4 ELAVL3
